Organism: Mus musculus
Source: miEAA, GO Annotations indirect mature

microRNAs (17):
mmu-miR-465a-5p, mmu-miR-465b-5p, mmu-miR-582-5p, mmu-miR-301b-3p, mmu-miR-541-5p, mmu-miR-24-3p, mmu-miR-136-5p, mmu-miR-882, mmu-miR-377-3p, mmu-miR-342-3p, mmu-miR-5116, mmu-miR-185-5p, mmu-miR-149-5p, mmu-miR-465c-5p, mmu-miR-34b-5p, mmu-miR-7b-5p, mmu-miR-3473a

microRNA set: peptidyl-lysine dimethylation (GO:0018027)
